meningococcal infections; pneumococcal infections
Homo sapiens, Harmonizome dataset GAD Gene-Disease Associations

disease cluster belonging to disease group infection (Genetic Association Database)

Set type: disease
Association: gene-disease associations curated from genetic association studies
Measurement: genetic association by data aggregation from genome-wide association and other genetic association studies

Genes (8):
FCGR2A, FCGR2B, IL1B, IL1RN, MBL2, SERPINE1, TLR2, TLR4
